GO term: high-affinity L-arginine transmembrane transporter activity
Species: Canis lupus familiaris
Database: Gene Ontology annotations
Description: Enables the transfer of arginine from one side of a membrane to the other. In high-affinity transport the transporter is able to bind the solute even if it is only present at very low concentrations.
Identifier: GO:0005289
Synonyms: high affinity arginine transmembrane transporter activity; high-affinity arginine transmembrane transporter activity
Parent terms: is a high-affinity basic amino acid transmembrane transporter activity; is a L-arginine transmembrane transporter activity
Aspect: molecular function
Evidence codes: IBA biological aspect of ancestor; IEA electronic annotation

Genes annotated directly (1):
- SLC25A29 (solute carrier family 25 member 29): enables, IBA; IEA
